# Tmcc1

Organism: Mus musculus
Source: miEAA, miRTarBase mature

microRNAs (7):
- mmu-miR-541-5p
- mmu-miR-34b-5p
- mmu-miR-17-5p
- mmu-miR-301b-3p
- mmu-miR-297a-5p
- mmu-miR-7b-5p
- mmu-miR-181a-5p
